# repressing transcription factor binding (GO:0070491)

Organism: Caenorhabditis elegans
Source: WormEnrichr library GO Molecular Function AutoRIF
Set type: genes linked to the term through PubMed papers that mention both

Genes (62):
- cbp-2 (histone acetyltransferase)
- cdc-25.2 (M-phase inducer phosphatase;M-phase inducer phosphatase cdc-25.2)
- ced-3 (Cell death protein 3 subunit p17)
- ced-4 (Cell death protein 4)
- ced-9 (Apoptosis regulator ced-9)
- cya-1 (G2/mitotic-specific cyclin-A1)
- cya-2 (Cyclin-like domain-containing protein)
- daf-16 (Forkhead box protein O)
- daf-2 (Insulin-like receptor subunit beta;Protein kinase domain-containing protein;receptor protein-tyrosine kinase)
- daf-7 (Dauer larva development regulatory growth factor daf-7)
- dnj-11 (DnaJ homolog subfamily C member 2)
- egl-1 (Programmed cell death activator egl-1)
- egl-4 (cGMP-dependent protein kinase;cGMP-dependent protein kinase egl-4)
- egl-43 (Zinc finger protein egl-43)
- egl-5 (Homeobox protein egl-5)
- elt-2 (Transcription factor elt-2)
- end-1 (GATA-type domain-containing protein)
- end-3 (GATA-type domain-containing protein)
- fbf-1 (Fem-3 mRNA-binding factor 1)
- fbf-2 (Fem-3 mRNA-binding factor 2)
- fem-1 (Sex-determining protein fem-1)
- fem-3 (Sex-determination protein fem-3)
- fog-2 (F-box domain-containing protein)
- fog-3 (Anti-proliferative protein domain-containing protein)
- gld-1 (Female germline-specific tumor suppressor gld-1)
- gld-3 (Defective in germ line development protein 3)
- gna-2 (glucosamine-phosphate N-acetyltransferase)
- hop-1 (Presenilin hop-1)
- icd-1 (Transcription factor BTF3 homolog)
- lag-1 (Suppressor of hairless protein homolog)
- lag-2 (Protein lag-2)
- lig-4 (DNA ligase IV)
- lin-12 (lin-12/Notch intracellular domain)
- lin-18 (Inactive tyrosine-protein kinase RYK)
- lin-26 (Transcription factor lin-26)
- lin-35 (Retinoblastoma-like protein homolog lin-35)
- mab-3 (Protein male abnormal 3)
- mec-3 (Mechanosensory protein 3)
- mls-1 (T-box transcription factor mls-1)
- nasp-1 (Protein NASP homolog 1)
- pag-3 (Zinc finger protein GFI1 homolog pag-3)
- pal-1 (Homeobox protein pal-1)
- pie-1 (Pharynx and intestine in excess protein 1)
- puf-8 (PUM-HD domain-containing protein)
- sel-12 (Presenilin sel-12)
- sem-4 (Spalt-like protein sem-4)
- skn-1 (BZIP domain-containing protein;Protein skinhead-1)
- spr-1 (REST corepressor spr-1)
- spr-3 (Suppressor of presenilin protein 3)
- spr-4 (Suppressor of presenilin protein 4)
- tra-1 (Sex-determining transformer protein 1)
- tra-4 (Zinc finger protein tra-4)
- unc-3 (Transcription factor unc-3)
- unc-30 (Homeobox domain-containing protein;Homeobox protein unc-30)
- unc-37 (Transcription factor unc-37)
- unc-55 (Nuclear hormone receptor unc-55)
- unc-62 (Homeobox protein unc-62)
- unc-86 (Transcription factor unc-86)
- wdr-5.1 (WD repeat-containing protein wdr-5.1)
- wdr-5.2 (WD repeat-containing protein wdr-5.2)
- xol-1 (XO lethal protein 1)
- Y75B12B.1 (Mos1 transposase HTH domain-containing protein)
